Disease: combined oxidative phosphorylation deficiency 42
Species: Mus musculus
Database: Alliance of Genome Resources disease annotations
Description: A combined oxidative phosphorylation deficiency that has material basis in homozygous or compound heterozygous mutation in the GATC gene on chromosome 12q24.31.
Identifier: DOID:0112118
Synonyms: COXPD42
Parent terms: is a autosomal recessive disease; is a combined oxidative phosphorylation deficiency
Evidence codes: IEA electronic annotation

Associated genes (1):
- Gatc (glutamyl-tRNA amidotransferase subunit C): implicated via orthology, IEA based on GATC (Hsa)
